polymicrogyria with or without vascular-type Ehlers-Danlos syndrome
Homo sapiens, GenCC gene-disease validity submissions

Identifier: MONDO:0032688

Genes (1):
- COL3A1 (collagen type III alpha 1 chain): strong (autosomal recessive, Labcorp Genetics (formerly Invitae)) PMID:19455184 PMID:25205403; supportive (autosomal recessive, Orphanet) PMID:28742248
